GO term: negative regulation of receptor internalization
Species: Canis lupus familiaris
Database: Gene Ontology annotations
Description: Any process that stops, prevents, or reduces the frequency, rate or extent of receptor internalization.
Identifier: GO:0002091
Synonyms: down regulation of receptor internalization; down-regulation of receptor internalization; downregulation of receptor internalization
Parent terms: is a regulation of receptor internalization; is a negative regulation of receptor-mediated endocytosis
Regulates: negatively regulates receptor internalization
Child terms with annotated genes: negative regulation of G protein-coupled receptor internalization (1)
Aspect: biological process
Evidence codes: IBA biological aspect of ancestor; IEA electronic annotation

Genes annotated directly (1):
- LRPAP1 (LDL receptor related protein associated protein 1): involved in, IBA; IEA

Genes annotated directly: involved in, IEA (4):
ANKRD13A, WDR54, ANKRD13B, ANKRD13D

Further genes annotated to more specific terms (1):
NECAB2
